Organism: Homo sapiens
Source: miEAA, miRTarBase mature

microRNAs (1):
- hsa-miR-335-5p

microRNA set: FGD3
